ZNF587 (zinc finger protein 587)
Homo sapiens, ChEA3 tissue library, osteoblast

Content: genes co-expressed with the factor in samples of this tissue

Co-expressed genes (300):
PFN1P2, UBE2Q2P1, GTF2IP12, STAG3L3, UBN2, ERV3-1, GOLGB1, NFAT5, GON4L, PBLD, SS18, PNISR, HERC2P9, THOC2, CHD2, HECTD4, CROCCP3, ZNF234, SMG1P7, MLLT10, EP400P1, AGO4, LINC01347, AC024560.3, FNBP4,
HELZ, BMS1P1, N4BP2L2, ZNF514, GK5, ZNF841, CSPG4P12, GPR135, BCLAF3, RPL32P3, WDR27, ZNF767P, UVSSA, GATAD1, CCNL1, CBFA2T2, AASS, NKTR, ZFC3H1, CRIM1, NPHP3, PPP1R12B, VMAC, TRIM52, ZNF117,
ATXN2, PMS2P3, CREBZF, RP11-504P24.3, GOPC, CDC42EP3, TBC1D24, VWA8, STAG3, SF3B1, BPTF, GOLM2, TTC14, ZNF37BP, DNAH1, PRPF39, GTF2IP20, ZNF606, CDK13, MON2, CCDC200, VMP1, ZNF251, PLEKHM1P1, GLS,
RNPC3, ZNF419, LONP2, TP53BP1, KLHL36, ZNF224, GABBR1, NRBP2, NBEAL1, ZKSCAN8, LHX4, DIDO1, PRDM15, NBPF15, TUT4, ZKSCAN1, LENG8, PLEKHH2, ZNF91, TAF1, DGKE, DCLK2, POLR1HASP, BTAF1, TRIM38,
TSC1, ZNF814, ZC3H11A, PMS2CL, ZNF789, RP11-274B21.1, ARHGEF17, ZNF160, ARID5B, CCDC40, DENND11, RBM33, EZH1, GCC2, MED23, LMO7, RP11-384K6.6, RNF207, RP11-619A10.1, AP000347.2, PARGP1, OMA1, BIVM-ERCC5, ZNF333, DCAF5,
RSRP1, WNK1, MZF1, KMT2E, CIPC, GSDMB, OSBPL2, RP11-574K11.31, AGAP5, NPEPPS, ABI2, NCOR1, USP35, UBAP1L, RYK, RBM5, TBCK, HPS4, WSB1, BTBD19, TMEM67, VGLL3, PDXDC2P, DDX17, DCDC2B,
FCHSD2, NF1, MET, STAG3L1, SYNRG, CEP164, NBPF11, ZC3H14, RCOR3, CTB-75G16.1, TNRC6A, RABL2A, SZT2, MAPK8IP3, OGT, IFT172, ZSCAN30, BMS1P4, ITSN2, RUFY3, TMPRSS9, AKAP9, ATG14, KHDC4, RP11-568K15.1,
BRAF, SUDS3, WASH5P, EME2, LRP2BP, CLASP1, IL18BP, NCOA3, ATXN7, PRKCI, NDUFAF7, ZC3HAV1L, GPBP1L1, NPIPB5, LUC7L, STAG3L2, ZNF785, SEC31B, STAG3L5P, MPDZ, ZBTB40, TTBK2, SCART1, CALM2P2, TJP1,
NSUN5P1, APPBP2, TRAM2, MBNL2, TASOR, MIDEAS, SUGP2, CCDC14, DMTF1, MRPS31P5, L3MBTL1, USP48, AAK1, ECHDC2, PDCD6IP, NBPF12, GPT, PIAS1, ATOSA, ZNF783, LRRC37A2, SMARCD3, TEP1, KIF3A, CHAD,
WHAMMP3, SLC4A3, CLTCL1, CLCN6, CICP14, RP11-632K20.7, SCAND2P, KANSL1, PHF12, CHD9, TUBGCP6, NPIPB4, ZNF84, POGZ, ZNF83, PITPNM2, RBM48, KLC1, AHSA2P, FCSK, CUL4B, CLK4, ZNF493, WWC2, POMT1,
RP11-644F5.10, GOLGA3, INHA, ZNF248, PHYKPL, SCN8A, ABHD18, FAM227A, LASP1NB, PLGLB1, GOLGA8B, RRAGB, UPK3B, PAN3, TUSC3, ARID4A, MBD5, LRIG2, PKD1P6, FEM1B, SRSF11, RAB11FIP1P1, MARCKS, ZNF638, FAM193A,
ZNF44, INTS3, UBR4, EPN3, LY6G5B, TTLL3, SCAF8, GALNT5, ZNF225, KRIT1, TTC3, DENND4A, RP11-274B21.2, TRIM66, MTCL1, GNB3, TARS3, CCDC57, CCNL2, NCBP3, PABPC1P11, RBM26, ZMYM2, RASSF9, AF011889.5
